Organism: Sus scrofa
Source: miEAA, miRBase Seed family mature

microRNAs (1):
ssc-miR-769-3p

microRNA set: UGGGAUC
